adenohypophyseal placode
Danio rerio, Alliance of Genome Resources curated wild-type expression

Portion of tissue that gives rise to the adenohypophysis.

Identifier: ZFA:0001198
Synonyms: pituitary placode
Parent terms: is a anatomical entity; is a portion of tissue
Aspect: zebrafish anatomy

Genes expressed here (30):
- her4.1 (hairy-related 4, tandem duplicate 1): (Pharyngula:Prim-5, RNA in situ) PMID:27027936; (Segmentation:20-25 somites, RNA in situ) PMID:27027936
- lhx4 (LIM homeobox 4): (Pharyngula:Prim-5, RNA in situ) PMID:27941970
- eya1 (EYA transcriptional coactivator and phosphatase 1): (Pharyngula:Prim-5, RNA in situ) PMID:16458879; (Pharyngula:Prim-25, RNA in situ) PMID:16458879; 2 more
- gh1 (growth hormone 1): (Hatching:Long-pec, RNA in situ) PMID:19264876; (Hatching:Long-pec, RNA in situ) PMID:16458879; 5 more
- dld (deltaD): (Segmentation:20-25 somites, RNA in situ) PMID:18534570
- cga (glycoprotein hormones, alpha polypeptide): (Pharyngula:Prim-15, RNA in situ) PMID:16458879; (Hatching:Pec-fin, RNA in situ) PMID:19264876; 2 more
- pitx1 (paired-like homeodomain 1): (Hatching:Pec-fin, RNA in situ) PMID:18486365; (Pharyngula:Prim-25, RNA in situ) PMID:18486365; 7 more
- pou1f1 (POU class 1 homeobox 1): (Pharyngula:Prim-15, RNA in situ) PMID:16458879; (Pharyngula:Prim-15, RNA in situ) PMID:19264876; 7 more
- pax6a (paired box 6a): (Pharyngula:Prim-15, immunohistochemistry) PMID:9007240
- lhx3 (LIM homeobox 3): (Hatching:Pec-fin, RNA in situ) PMID:19264876; (Segmentation:26+ somites, RNA in situ) PMID:12606280; 13 more
- ascl1a (achaete-scute family bHLH transcription factor 1a): (Pharyngula:Prim-25, RNA in situ) PMID:16481349; (Segmentation:20-25 somites, RNA in situ) PMID:16481349; 1 more
- ildr1b (immunoglobulin like domain containing receptor 1b): (Pharyngula:Prim-5, RNA in situ) PMID:21255762
- tshba (thyroid stimulating hormone subunit beta a): (Pharyngula:Prim-5, RNA in situ) PMID:24316972; (Hatching:Pec-fin, RNA in situ) PMID:19264876; 3 more
- dla (deltaA): (Segmentation:20-25 somites, RNA in situ) PMID:18534570; (Pharyngula:Prim-5, RNA in situ) PMID:18534570
- gli2b (GLI family zinc finger 2b): (Segmentation:10-13 somites, RNA in situ) PMID:19056374; (Segmentation:20-25 somites, RNA in situ) PMID:19056374; 1 more
- foxe3 (forkhead box E3): (Pharyngula:Prim-5, RNA in situ) PMID:18327772
- gli2a (GLI family zinc finger 2a): (Segmentation:14-19 somites, RNA in situ) PMID:19056374; (Segmentation:20-25 somites, RNA in situ) PMID:19056374; 2 more
- six1b (SIX homeobox 1b): (Hatching:Long-pec, RNA in situ) PMID:16458879; (Pharyngula:Prim-15, RNA in situ) PMID:16458879; 2 more
- pitx3 (paired-like homeodomain 3): (Hatching:Pec-fin, RNA in situ) PMID:18486365; (Pharyngula:High-pec, RNA in situ) PMID:18486365; 23 more
- pomca (proopiomelanocortin a): (Hatching:Long-pec, RNA in situ) PMID:21115611; (Hatching:Long-pec, RNA in situ) PMID:18514643; 11 more
- notch1a (notch receptor 1a): (Pharyngula:Prim-5, RNA in situ) PMID:18534570
- pitx2 (paired-like homeodomain 2): (Hatching:Pec-fin, RNA in situ) PMID:18486365; (Pharyngula:High-pec, RNA in situ) PMID:18486365; 7 more
- hey1 (hes related family bHLH transcription factor with YRPW motif 1): (Pharyngula:Prim-5, RNA in situ) PMID:27027936; (Segmentation:20-25 somites, RNA in situ) PMID:27027936
- prl (prolactin): (Hatching:Long-pec, RNA in situ) PMID:16458879; (Hatching:Long-pec, RNA in situ) PMID:16481349; 13 more
- nr1i2 (nuclear receptor subfamily 1, group I, member 2): (Pharyngula:Prim-25, RNA in situ) PMID:17997606
- dlb (deltaB): (Segmentation:20-25 somites, RNA in situ) PMID:18534570
- drd4-rs (dopamine receptor D4 related sequence): (Pharyngula:Prim-25, RNA in situ) PMID:16764679; (Hatching:Long-pec, RNA in situ) PMID:16764679
- gli1 (GLI family zinc finger 1): (Segmentation:14-19 somites, RNA in situ) PMID:19056374; (Segmentation:10-13 somites, RNA in situ) PMID:19056374; 2 more
- nkx2.2a (NK2 homeobox 2a): (Pharyngula:Prim-25, RNA in situ) PMID:10049354; (Pharyngula:Prim-25, RNA in situ) PMID:19056374; 3 more
- pcsk1nl (proprotein convertase subtilisin/kexin type 1 inhibitor, like): (Pharyngula:Prim-5, RNA in situ) PMID:19166982; (Hatching:Long-pec, RNA in situ) PMID:19166982
